Organism: Danio rerio
Source: FishEnrichr library GO Biological Process 2018
Set type: genes annotated to a Gene Ontology biological process

Genes (20):
- atp2c1 (ATPase secretory pathway Ca2+ transporting 1)
- calb1 (calbindin 1)
- letm1 (leucine zipper and EF-hand containing transmembrane protein 1)
- pth1r (parathyroid hormone 1 receptor)
- pvalb2 (parvalbumin 2)
- pvalb3 (parvalbumin 3)
- pvalb4 (parvalbumin 4)
- pvalb5 (parvalbumin 5)
- pvalb6 (parvalbumin 6)
- pvalb7 (parvalbumin 7)
- pvalb8 (parvalbumin 8)
- pvalb9 (parvalbumin 9)
- rgn (regucalcin)
- scgn (secretagogin, EF-hand calcium binding protein)
- selenok (selenoprotein K)
- tmco1 (transmembrane and coiled-coil domains 1)
- trpc1 (transient receptor potential cation channel, subfamily C, member 1)
- trpc5a (transient receptor potential cation channel, subfamily C, member 5a)
- trpv4 (transient receptor potential cation channel, subfamily V, member 4)
- wwox (WW domain containing oxidoreductase)

Gene set: trpc6a
